Organism: Homo sapiens
Source: DisGeNET, all sources
Class: Neoplastic Process

Score 0.1 to 0.3 (3):
IL5, POSTN, RFX8

Score below 0.1, mostly text-mined (165):
IL13, TWIST1, MYDGF, IL25, TSLP, IL33, CXCL8, IL4, IL22, IL10, IL17A, MUC5AC, RNASE3, CCL26, AHR, HIF1A, CCL24, TGFB1, TNF, BPIFA1, MUC5B, CASP3, CLC, CST2, FN1,
GATA3, NR3C1, HMGB1, IL4R, MMP1, MMP7, MMP9, MT-CO2, MUC1, ABCB1, PTGS2, CCL11, SOCS3, CHIA, FOXP3, MTCO2P12, AGER, JAG1, AKT1, ALOX15, AREG, BCL6, CXCR5, BMP4, BMP7,
BMPR1A, CAMP, CAT, CD1A, CD1C, TNFRSF8, TNFSF8, CD69, CDK5, CHI3L1, CPB2, CLDN7, CSF2, CST1, CTNNB1, S1PR1, F2RL1, PTK2B, GDF2, GPR17, HGF, HLA-DRA, HLCS, HSD11B1, HSD11B2,
ICAM1, IFNG, IL9, IDO1, EPCAM, MET, MMP2, MPO, MUC4, NOS2, NOTCH1, OSM, PDCD1, ENPP3, SLC26A4, PLAT, PPARG, MAPK8, TAS2R38, PTEN, PTGER4, PTGS1, RAG1, RAG2, RORC,
CCL18, CCL25, CXCL12, SEA, SGK1, SLC5A1, SOD2, SPP1, SSRP1, STAT3, TAC1, TACR1, TEAD1, TIMP1, TLR3, TP53, TRPC6, TNFSF4, VEGFA, VIM, TRPV1, VWF, ZAP70, CXCR4, FZD5,
SOCS1, NR1I2, CLDN1, IL32, CXCL13, TNFSF13B, CYSLTR1, ATP11A, BICD2, IL37, SIT1, ADAMDEC1, CD274, ISYNA1, SIRT6, IL23A, TREM1, SLC52A1, IL17RB, CCL28, DIABLO, ACKR3, IL22RA1, IL21, NTN4,
VSIR, RTN4R, TIPE2, PDCD1LG2, MEX3B, SYVN1, HAVCR2, ORAI1, CHRDL1, TAC4, IFNL1, MIR21, SOD2-OT1, MIR320E, OCLN

Disease: Chronic rhinosinusitis with nasal polyps
UMLS: C4524092
